Organism: Homo sapiens
Source: Harmonizome dataset DISEASES Text-mining Gene-Disease Association Evidence Scores
Set type: disease
Association: gene-disease associations from automated text-mining of biomedical literature
Measurement: association by text-mining

Genes (12):
DUSP3, CLEC3B, CDIPT, MS4A2, HLA-DPB1, CPB2, HAS1, MEFV, C5AR1, ADCY2, CD79A, HLA-A

Set: byssinosis
